GO term: isopentenyl diphosphate biosynthetic process, methylerythritol phosphate pathway
Species: Arabidopsis thaliana
Database: Gene Ontology annotations
Description: The chemical reactions and pathways resulting in the formation of isopentenyl diphosphate by the methylerythritol phosphate pathway, also known as the mevalonate-independent pathway. Isopentenyl diphosphate (IPP) is the fundamental unit in isoprenoid biosynthesis and is produced from pyruvate and glyceraldehyde 3-phosphate via intermediates, including methylerythritol 4-phosphate.
Identifier: GO:0019288
Synonyms: isopentenyl diphosphate anabolism, mevalonate-independent pathway; isopentenyl diphosphate biosynthesis, mevalonate-independent; isopentenyl diphosphate biosynthesis, non-mevalonate pathway; isopentenyl diphosphate biosynthetic process via 1-deoxy-D-xylulose 5-phosphate; isopentenyl diphosphate biosynthetic process, MEP pathway; isopentenyl diphosphate biosynthetic process, mevalonate-independent
Parent terms: is a isopentenyl diphosphate biosynthetic process; is a glyceraldehyde-3-phosphate metabolic process
Aspect: biological process
Evidence codes: IBA biological aspect of ancestor; IDA direct assay; IEA electronic annotation; IEP expression pattern; IMP mutant phenotype; TAS traceable author statement

Genes annotated directly (6):
- CLA1 (Deoxyxylulose-5-phosphate synthase): acts upstream of or within, TAS PMID:12777052 | involved in, IEA
- DXR (1-deoxy-D-xylulose 5-phosphate reductoisomerase): acts upstream of or within, IDA PMID:12177470; TAS PMID:16941216 | involved in, IEA
- HDR (4-hydroxy-3-methylbut-2-enyl diphosphate reductase): acts upstream of or within, IEP PMID:15659625 | involved in, IEA; IBA
- HDS (4-hydroxy-3-methylbut-2-enyl diphosphate synthase): acts upstream of or within, TAS PMID:15650872 | involved in, IBA; IEA
- ISPD (Nucleotide-diphospho-sugar transferases superfamily protein): acts upstream of or within, TAS PMID:10841550 | involved in, IEA
- LOI1 (Pentatricopeptide repeat (PPR) superfamily protein): acts upstream of or within, IMP PMID:17213228

Genes annotated directly: involved in, IEA (4):
- CDPMEK (4-(cytidine 5'-phospho)-2-C-methyl-D-erithritol kinase)
- DXPS1 (1-deoxy-D-xylulose 5-phosphate synthase 1)
- DXPS3 (1-deoxy-D-xylulose 5-phosphate synthase 3)
- ISPF (isoprenoid F)
